dihydrolipoyl dehydrogenase (NADH) activity
Rattus norvegicus, Gene Ontology annotations

Catalysis of the reaction: N(6)-[(R)-dihydrolipoyl]-L-lysyl-[protein] + NAD+ = N(6)-[(R)-lipoyl]-L-lysyl-[protein] + NADH + H+.

Identifier: GO:0004148
Parent terms: is a oxidoreductase activity, acting on a sulfur group of donors, NAD(P) as acceptor
Aspect: molecular function
Evidence codes: IBA biological aspect of ancestor; IDA direct assay; IEA electronic annotation; ISO sequence orthology; ISS sequence or structural similarity

Genes annotated directly (1):
- Dld (dihydrolipoamide dehydrogenase): enables, IDA PMID:7487891; IDA PMID:8981046; IEA; ISS; 2 more
